Compound: PIRENPERONE
Species: Homo sapiens
Database: DGIdb

Targets (4):
- KCNH2 (potassium voltage-gated channel subfamily H member 2): DTC
- ARSA (arylsulfatase A): DTC
- DRD1 (dopamine receptor D1): DTC
- HTR7 (5-hydroxytryptamine receptor 7): inhibitor; GuideToPharmacology
